GOBP_SCF_DEPENDENT_PROTEASOMAL_UBIQUITIN_DEPENDENT_PROTEIN_CATABOLIC_PROCESS
Mus musculus, MSigDB 2026.2.Mm, GO biological process

SCF-dependent proteasomal ubiquitin-dependent protein catabolic process

Exact source: GO:0031146

Members (77):
Gsk3b, Kat2a, Amn1, Fbxl4, Fbxl12, Fbxo48, Fbxo42, Nccrp1, Fbxl21, Fbxl18, Fbxw4, Map3k7, Skp1, Fbxo38, Dmac2, Fbxl9, Fbxl14, Cdc20, Fbxo2, Fbxw7, Rbx1, Fbxl3, Prkaa1, Ufl1, Csnk1a1,
Ywhag, Ube2s, Fbxo7, Ccdc6, Fbxl7, Cul2, Fbxl20, Fbxo39, Rragc, Fbxo44, Atm, Wwtr1, Fbxo4, Fbxl6, Fbxl22, Kif14, Styx, Fbxw5, Fbxo27, Anapc11, Fbxo24, Fbxl15, Fbxo46, Fbxl17, Cul1,
Fbxl13, Fbxo3, Fbxo32, Flcn, Pabpn1l, Ttc36, Fbxo9, Fbxl2, Fbxw11, Fbxo6, Ccnf, Akt1, Mtor, Fbxo31, Fbxl8, Rps6kb1, Btrc, Set, Fbxl5, Fbxo22, Fbxl16, Rnf7, Cul5, Ube2c, Fbxo17,
Fnip1, Skp2
